Organism: Homo sapiens
Source: Harmonizome dataset HMDB Metabolites of Enzymes
Set type: metabolite
Association: protein-metabolite associations by manual literature curation
Measurement: association by literature curation

Genes (77):
- ABCB4 (ATP binding cassette subfamily B member 4)
- APOA5 (apolipoprotein A5)
- ARFGAP1 (ARF GTPase activating protein 1)
- ATP10A (ATPase phospholipid transporting 10A (putative))
- ATP10B (ATPase phospholipid transporting 10B (putative))
- ATP10D (ATPase phospholipid transporting 10D (putative))
- ATP11A (ATPase phospholipid transporting 11A)
- ATP11B (ATPase phospholipid transporting 11B (putative))
- ATP11C (ATPase phospholipid transporting 11C (ATP11C blood group))
- ATP8A1 (ATPase phospholipid transporting 8A1)
- ATP8A2 (ATPase phospholipid transporting 8A2)
- ATP8B1 (ATPase phospholipid transporting 8B1)
- ATP8B2 (ATPase phospholipid transporting 8B2)
- ATP8B3 (ATPase phospholipid transporting 8B3)
- ATP8B4 (ATPase phospholipid transporting 8B4 (putative))
- ATP9A (ATPase phospholipid transporting 9A)
- BDH1 (3-hydroxybutyrate dehydrogenase 1)
- CEPT1 (choline/ethanolamine phosphotransferase 1)
- CHKA (choline kinase alpha)
- CHPT1 (choline phosphotransferase 1)
- CLC (Charcot-Leyden crystal galectin)
- LCAT (lecithin-cholesterol acyltransferase)
- LPCAT1 (lysophosphatidylcholine acyltransferase 1)
- LPCAT2 (lysophosphatidylcholine acyltransferase 2)
- LPCAT3 (lysophosphatidylcholine acyltransferase 3)
- LRAT (lecithin retinol acyltransferase)
- LYPLA1 (lysophospholipase 1)
- LYPLA2 (lysophospholipase 2)
- MOGAT2 (monoacylglycerol O-acyltransferase 2)
- PCTP (phosphatidylcholine transfer protein)
- PCYT1A (phosphate cytidylyltransferase 1A, choline)
- PCYT1B (phosphate cytidylyltransferase 1B, choline)
- PEBP1 (phosphatidylethanolamine binding protein 1)
- PEBP4 (phosphatidylethanolamine binding protein 4)
- PEMT (phosphatidylethanolamine N-methyltransferase)
- PITPNA (phosphatidylinositol transfer protein alpha)
- PITPNB (phosphatidylinositol transfer protein beta)
- PITPNM1 (phosphatidylinositol transfer protein membrane associated 1)
- PITPNM2 (phosphatidylinositol transfer protein membrane associated 2)
- PITPNM3 (PITPNM family member 3)
- PLA2G10 (phospholipase A2 group X)
- PLA2G12A (phospholipase A2 group XIIA)
- PLA2G12B (phospholipase A2 group XIIB)
- PLA2G15 (phospholipase A2 group XV)
- PLA2G1B (phospholipase A2 group IB)
- PLA2G2A (phospholipase A2 group IIA)
- PLA2G2C (phospholipase A2 group IIC)
- PLA2G2D (phospholipase A2 group IID)
- PLA2G2E (phospholipase A2 group IIE)
- PLA2G2F (phospholipase A2 group IIF)
- PLA2G3 (phospholipase A2 group III)
- PLA2G4A (phospholipase A2 group IVA)
- PLA2G4B (phospholipase A2 group IVB)
- PLA2G4C (phospholipase A2 group IVC)
- PLA2G4D (phospholipase A2 group IVD)
- PLA2G4E (phospholipase A2 group IVE)
- PLA2G4F (phospholipase A2 group IVF)
- PLA2G5 (phospholipase A2 group V)
- PLA2G6 (phospholipase A2 group VI)
- PLB1 (phospholipase B1)
- PLCD3 (phospholipase C delta 3)
- PLD1 (phospholipase D1)
- PLD2 (phospholipase D2)
- PLD3 (phospholipase D family member 3)
- PLD4 (phospholipase D family member 4)
- PLD6 (phospholipase D family member 6)
- PLSCR1 (phospholipid scramblase 1)
- PLSCR2 (phospholipid scramblase 2)
- PLSCR3 (phospholipid scramblase 3)
- PLSCR4 (phospholipid scramblase 4)
- PLSCR5 (phospholipid scramblase family member 5)
- PLTP (phospholipid transfer protein)
- PNPLA6 (patatin like domain 6, lysophospholipase)
- PTDSS1 (phosphatidylserine synthase 1)
- SCGB1A1 (secretoglobin family 1A member 1)
- SGMS1 (sphingomyelin synthase 1)
- SGMS2 (sphingomyelin synthase 2)

Gene list: PC(18:4(6Z,9Z,12Z,15Z)/16:1(9Z))
Link: http://www.hmdb.ca/metabolites/HMDB08233
